# Infralimbic area, layer 6a

Organism: Mus musculus (genes given as human orthologs)
Source: Harmonizome dataset Allen Brain Atlas Adult Mouse Brain Tissue Gene Expression Profiles
Set type: tissue
Association: gene-tissue associations by differential expression of gene across tissues
Measurement: gene expression by in situ hybridization

High expression (563):
RPL7L1, SEPHS1, ADGRF1, IMP4, ISG20L2, GDF5, ARHGAP25, MEFV, C8orf58, CHSY3, LDHC, KIAA1217, HIVEP1, ADNP, SFT2D1, EPHB6, IGSF21, SLA, TEDC1, CXCL12, GATA1, RGS11, CCDC185, TMEM63C, GPR82,
ST6GAL2, PDE7A, PTGS1, TMEM238, COL12A1, PEMT, OXLD1, KRT80, TBC1D24, SNUPN, FANCD2, WNT10A, DLC1, UBE2K, TAS2R10, C1orf50, S100A6, NT5C3A, SLC17A4, NASP, PUM1, SAA2-SAA4, HERC4, CORT, PPME1,
CHIC2, MADD, PIANP, SLC13A2, SLC5A8, SYNGR1, NDST1, LSM11, B3GALT2, REG4, TLE4, DOC2A, ATP23, GABRR2, NCAPG2, MDGA2, MED11, GMPR, TMEM50A, BUB1B, ARL14, GRIK3, ASAP1, STMN1, MBIP,
DCUN1D3, FZD6, SGTB, ASAP2, IL11RA, SCAMP5, CDON, DKK1, EPN2, HOXD4, DIP2B, CADM4, WWOX, ZNF287, HS3ST2, ATP6V0C, ALG10, ALDH1B1, CPXCR1, TBR1, GALNT9, C16orf78, SCARF2, TMEM74, ASB12,
OR8I2, MMP16, UBN1, HSPA4, ALX4, GPR139, ME3, YPEL1, SNX13, PRICKLE1, GOLM2, ORC4, ARPC3, S1PR3, RASAL1, RTN3, ADD1, CYFIP2, PRSS12, LOC646862, GLI3, VGLL2, SYNGR4, ADRB1, NEIL2,
BRME1, NEDD1, MSL3, KCTD20, FMN2, NCOA3, CNRIP1, FBLN2, TM4SF5, NTAQ1, KLHDC3, CCL1, SSTR4, SDK2, CD22, OMP, CRISP1, ABCB11, SNCA, MYL4, GPR65, INTS7, AFG2A, ACTR6, KCNIP3,
RYR2, TNPO2, NHLRC3, BMP3, KCTD17, SATB2, CRKL, GNG12, SLC30A5, AGRP, TRMT10C, CENPE, CSGALNACT1, HPRT1, ABT1, DNASE1L3, UBQLN4, PIP4K2C, MAP3K10, TRIM23, DACT1, SNAI3, ERN1, CHIT1, WDR47,
KIF20A, NEUROG3, DKK3, PPP3CB, P4HA1, ATP13A1, B3GAT1, SLC35F1, CCK, PRSS45P, PTK2, TOR2A, SMAD9, C1orf162, PTP4A1, GADL1, TMEM121, NAGS, SYP, MFN2, PFKM, HK1, SPACA4, STC2, CDH10,
ZNF655, PPID, ARHGEF39, CDH11, SLCO1A2, RAI14, SULF2, TEX10, KCNB2, SLC22A25, FRMD6, ELP5, NSD3, WDCP, COMMD4, RELL1, BTRC, CCL5, RMDN1, NMRAL1, TTC9B, INPPL1, CSMD1, SLC25A34, SERINC2,
PSMD8, FXYD5, TPX2, CASP16P, PAMR1, LENG9, DYRK2, CEP192, TSSK1B, CDKL3, CTC1, FDX1, TTK, LDHA, RNF133, DNAH14, ATP6V0D1, GALNT14, VHL, SYT7, PEX26, ADGRL1, SLC22A1, LOC730159, PRDM6,
SYN1, CWC25, EGLN3, KCNH7, SLC15A4, CLCF1, COPS7A, PTPN21, SYCE2, OR2T6, CDK13, SACK1C, FAM131B, CYB5A, BRK1, OR10A2, TMED1, NUDT19, TMEM196, CDIPT, CXCR4, CAMK1, DMXL2, RHOT2, RPRM,
PIGH, PPP3R1, TLR2, DPYS, TKTL1, KLB, SIRPA, EDC4, WASF3, PPP2R2C, RNASEL, CTCF, POLR2F, PMS2, ROGDI, WDR12, ETFBKMT, HDAC4, GNGT1, USP46, ATL1, CD226, LTO1, CSNK2A1, DTWD2,
GOLGA4, TMEM40, SEPTIN2, EVI5, ELP4, STRN4, RBBP9, USP12, GPR176, ROCK2, USF2, WASF1, PIK3R1, MMP7, NEURL1B, TET2, ARNT2, STAM, RUNX2, SLC1A2, DDX19B, COL5A1, NEU1, CCDC80, GINS1,
HNRNPLL, SLC25A16, DMAC1, TSPAN32, TRIM6, ZDHHC9, STK32C, UBE2E1, DUSP23, HUS1B, TCP1, PCDHA5, TRAF4, NLRP3, CWH43, PGAM5, HIP1R, MTMR6, SLC50A1, TMTC2, GRK6, ROS1, FAR1, CCDC57, ABCD1,
LANCL2, SCP2D1, HECW2, FRRS1L, CCNY, HEPHL1, GRB2, SLC26A3, SCN2A, DYNLT5, LRFN2, GRM3, CACNA1D, PLCL2, SLC3A2, OCEL1, EPCAM, MOB1A, PODN, AHR, STX11, MAP1B, SUB1, RPS19BP1, PCDHA4,
TCEANC, ALDH3B1, SIM1, ADRA1A, TRAK2, PCDHA11, ECD, ITSN2, PHF24, CENPB, COL23A1, PGPEP1L, GZF1, TXNDC17, PER1, CSNK1A1, RAPGEF1, AIPL1, MED14, FBXW9, RNPEP, RNF216, NUP210L, SRR, TNNC1,
KAT7, CLDN12, PSMB10, VPS35, CCNYL1, SNW1, CXXC5, HTATIP2, HIVEP3, OR2V2, VPS4B, RBP4, BRINP2, ANKRD27, HSPBAP1, AKT3, TSC2, JAKMIP2, KRTAP15-1, KCNMB4, PSD3, ULK4, ADAM18, FFAR3, CIC,
PCDHA3, SMNDC1, GFRA2, CCN2, CFP, MTDH, BAK1, RSPO1, ZNF488, DEDD, PHRF1, KCNH3, SLC25A53, PPT1, TYROBP, SACK1B, SIX5, MORC4, KDM6B, OR1Q1, WIPI2, MRC2, LY9, TRMT1, CHN1,
MARCHF6, KRT1, OGFRL1, LOXL4, CDC27, SPRED3, SLC39A2, CEP89, PCDHA9, COPZ1, COX15, AGBL4, NPTX1, NEDD9, GRK3, RGS20, CLEC4A, MPHOSPH9, RAD18, NMT1, DSG3, KPNA7, GBA1, KLF9, RALA,
STARD6, DCHS1, PTGER3, RAB33A, NUDT11, TOP2A, NDUFC2, SUSD5, UXT, RBPJL, DUSP6, MED13L, CTTNBP2NL, SAG, ESF1, ATP5MK, LUC7L3, GTPBP2, STK25, NDUFB9, SLC35F5, CFAP90, OXR1, ANKRD17, SP8,
DUSP7, PSMD2, SAMD12, APBA2, ACYP1, LYPD6, RAP2A, FAM124A, SNAP25, IPO5, SPAG8, CREG2, DDX20, STK40, BSN, PRSS35, NACC1, SYT5, TMEM178A, LACTB2, PCLO, RFC2, SLC30A10, HSH2D, RANBP9,
KRT15, LSP1, AZIN1, DXO, GNB1, SASH3, PCSK5, CNGA1, CLCN3, KCNJ3, GUCY2D, KHDRBS3, ETV5, PLK2, YY1, SLC60A1, LDLRAD4, CDC25B, CXADR, MTERF2, DLG2, GTF2H3, C2orf80, CIMAP1C, MAP3K9,
WDR19, GAPVD1, LYAR, FOSB, LINGO1, C8orf34, ARHGAP32, EIF4A1, CACNG3, ABHD2, ZDHHC2, SEPTIN9, ARF3

Low expression (511):
OR13D1, ZBBX, SLC27A2, COX18, BIRC7, CCDC169-SOHLH2, GBP6, DCPH1, SPAG6, MEPE, ICAM4, C8B, GBP4, LOC100129924, NMU, AS3MT, SLAMF6, DPY19L4, KCTD19, OR4M1, NID2, EPHX3, TMPRSS11D, CCDC54, ARHGAP9,
PDC, CCDC63, LAX1, DNAAF19, SDSL, TTLL3, CFI, MORN2, JUND, SMO, PGR, PRELP, ARHGAP30, LDOC1, BLOC1S5, IL12RB2, RENBP, STON1, KANK2, SDR42E1, CEP162, CYSLTR1, PGBDF, EFCAB9, AEBP1,
SRGAP1, NCR1, AGMAT, PTGIS, NUAK2, RPL12, DDIAS, ZNHIT6, FMN1, NXN, EPHX1, MSANTD1, KCNE2, GLDN, HEMK1, SNX27, RAB43, NOP53, CFAP276, HLX, KPTN, NFAM1, IZUMO3, TCIM, KLRG2,
FSHB, NUTF2, ANKRD29, C5, RBPMS2, EPHA1, GUCY2F, CBR1, IL2RA, PATL2, OR4D5, MLXIPL, RNF115, FBXO44, IFNK, PAPSS2, RHOD, ATP1A4, TMCC2, LIMK1, GFI1B, PARD3, TMCO4, IGSF23, RCAN3,
MCC, IL10RB, MED31, ZFP69, AFP, DDX60, C12orf71, PRLR, HLCS, CHLSN, COL5A3, COA4, TVP23A, C3orf52, LCP1, ANGPT2, NUP43, ACE, HORMAD2, CSAD, PRSS41, VDR, APOE, TBC1D2B, RIPPLY2,
SLC7A13, GCKR, LEMD2, ZNF358, CASQ1, EPHB4, PLAC1, BTD, VARS2, DMC1, ATP1B2, TAS2R1, LAMA1, TIE1, DCDC1, TKFC, SPEF2, ZNF473, ISOC1, UBE2F, LOC100130301, CSNK1G3, FRAT2, SMPDL3B, NAXE,
DNAJC1, TARM1, ALDOC, FBN1, SPTA1, NR2E3, SPATA21, GBP7, SGCG, FRG1, QPRT, GCK, SLC34A2, KIZ, EEF2KMT, ITIH2, CASTOR1, HES6, SPO11, ORC3, ATP13A4, C1orf35, NXT2, NEU2, ADA,
IDO1, TEFM, CARD9, YWHAZ, SNRNP25, HES7, ADGRG3, SLCO4A1, ITGAE, CRYBG1, BLM, TAF4B, BDKRB1, ARL11, EGFL8, TREML1, ADAMTS3, PRRG4, THG1L, TMPRSS5, FASTKD4, JADE1, GPR18, APEH, NRXN1,
LIM2, DCDC2, PGM3, BMP6, ABAT, CWC22, SH3BP1, ENPP5, PAPPA2, PALM2AKAP2, KMT5C, INPP5F, CARD19, IL1R1, PLA2G7, WNT1, COPZ2, POMC, NFKBIE, VPS13C, N4BP2, ATP5MC1, UGT1A3, PHKB, TRAM1L1,
FGF1, ZNF780A, GCNT3, FBXO5, LRRC34, HOXA5, HPGD, FOXN2, IKBKB, CAPN9, PLAAT3, PLPP2, MCAT, CAD, CCKAR, DUSP13B, GPR149, C19orf47, NIPSNAP3A, OCM, CDKN2D, STMN4, SLC26A2, VAMP1, GPLD1,
RAB27A, SERPING1, CYREN, OR1N2, CFAP119, GGT1, PEX6, IL2RB, CCR8, GCGR, FBLN7, GPAM, RPA2, DHRS7C, CALML4, SIGMAR1, SUOX, PKD2L1, CYP2F1, PTAFR, ZCWPW2, STOML2, PIEZO2, SLC29A1, DDRGK1,
MFAP5, KRT8, ANGPTL1, EHD4, CITED1, GRHPR, GNAT3, C2orf68, CATSPERG, SNRK, ATL3, CPB1, PKP2, TMEM255B, SYCE3, ZUP1, LYRM1, CENPQ, ANTXR1, CIAO1, CROT, CHSY1, ZC3H12C, AP5S1, TXNRD3,
DUS1L, TMEM120B, CAV1, SAMD4A, MRPS35, DLX5, UQCRC2, GPR108, POLL, ITIH5, TRIM28, TTC34, TXLNA, RAF1, LPAR5, MCRIP2, ZBTB11, KATNA1, UMOD, NMUR2, GNAS, SMTNL2, GUCA1B, HOXC4, PLTP,
KRT27, AKTIP, RCL1, L3MBTL3, SLC39A8, CFL2, IRX4, ZNF175, HTRA2, GGT6, C4orf50, CGNL1, ABHD3, PRR5, CD36, IL7, TAF2, LPIN3, TAX1BP3, GLP1R, ABL1, LAMB2, TSPAN9, HGSNAT, MRPL35,
G6PC2, CUBN, NEXN, UBXN11, PLSCR5, FMO4, POU2AF3, SLC22A8, CLCA1, LSMEM1, RWDD4, SLC35G1, ABCC1, ZNF566, PFN3, PRMT7, SPG7, PPAT, FOXD3, SSTR5, SEC16B, CLTRN, SPZ1, MAP3K11, COPB2,
PRR32, TRAF3IP3, BEND3, PRELID2, MIDEAS, REEP4, ABRAXAS2, ASPH, BTBD9, EIF3G, GAS1, AAMDC, IFNG, COQ6, TMEM205, PTER, CYTL1, DPM3, PFAS, RANBP10, LOC101928761, REN, ATP6V1C1, FGD5, MPO,
ECI2, DSE, CMTM3, DRAM2, SHCBP1L, MED12, UEVLD, CDH22, PLA2R1, CAVIN2, TRIML1, ADGB, TAT, PPP2R5D, PLSCR3, LRR1, TRAF2, CYP26A1, CST3, ZBTB7C, QTRT2, WDR5B, SLC6A9, CER1, ATP8B2,
ZDHHC12, PTS, SFT2D2, CFAP57, NEMP1, CEP72, LIAS, IL6ST, PTTG1IP, SLC52A2, RANBP6, MAP3K6, LCTL, RND3, NAT2, LRRC18, IGFBP7, ZDHHC20, EFEMP2, FBF1, TRIM29, GDF9, HAUS8, EMILIN2, LIPI,
DDX31, STK33, ZNF598, INTS9, UBL4B, C1QL2, POU2AF1, SPRY1, SLC19A1, TLL1, KCNMB2, LPIN1, ETS1, GINS4, CCS, ANKRD33, ADAMTSL4, FBLN1, GRIN2D, CNTFR, HNF1B, PRKD2, ACKR4, FN1, EFEMP1,
AP5Z1, SEMA3B, YIPF6, SEC16A, SLC2A2, OR51A7, SDCBP2, SLC41A3, MLLT1, SPAG4, LTB4R, SLC13A3, BZW2, CCDC137, RAB3IL1, NFX1, NYNRIN, OPLAH, NCDN, ZKSCAN2, NME4, CACHD1, TFB1M, NEK4, BBC3,
PRDX4, TSNAXIP1, HOXD8, MRPL47, CDHR2, DSCAM, APLNR, GREB1, PPOX, METTL21C, SLAIN1
